# Decreased Circulating Total Protein Level MP:0005567

Organism: Mus musculus
Source: Enrichr library MGI Mammalian Phenotype Level 4 2024
Set type: genes associated with a phenotype
Resource: http://www.informatics.jax.org/

Genes (131):
- Aak1 (AP2 associated kinase 1)
- Abca6 (ATP-binding cassette, sub-family A member 6)
- Acbd5 (acyl-Coenzyme A binding domain containing 5)
- Acsl5 (acyl-CoA synthetase long-chain family member 5)
- Acy3 (aminoacylase 3)
- Ada (adenosine deaminase)
- Adnp2 (ADNP homeobox 2)
- Akap9 (A kinase anchor protein 9)
- Aldh2 (aldehyde dehydrogenase 2, mitochondrial)
- Amfr (autocrine motility factor receptor)
- Anp32b (acidic nuclear phosphoprotein 32 family member B)
- Arl5c (ADP-ribosylation factor-like 5C)
- Arpc4 (actin related protein 2/3 complex, subunit 4)
- Atg4b (autophagy related 4B, cysteine peptidase)
- Atp5mk (ATP synthase membrane subunit k)
- Baz1b (bromodomain adjacent to zinc finger domain, 1B)
- Boc (BOC cell adhesion associated, oncogene regulated)
- Btbd1 (BTB domain containing 1)
- Calcoco1 (calcium binding and coiled coil domain 1)
- CCL18
- Ccnt1 (cyclin T1)
- Chaf1b (chromatin assembly factor 1, subunit B)
- Chd7 (chromodomain helicase DNA binding protein 7)
- Cldn12 (claudin 12)
- Clock (clock circadian regulator)
- Col16a1 (collagen, type XVI, alpha 1)
- Col4a2 (collagen, type IV, alpha 2)
- Col4a5 (collagen, type IV, alpha 5)
- Comt (catechol-O-methyltransferase)
- Cpap (centrosome assembly and centriole elongation protein)
- Cracdl (capping protein inhibiting regulator of actin like)
- Ctdspl (CTD small phosphatase like)
- Ctsa (cathepsin A)
- Cxcl14 (C-X-C motif chemokine ligand 14)
- Cyb561 (cytochrome b-561)
- Dbn1 (drebrin 1)
- Dbnl (drebrin-like)
- Dll1 (delta like canonical Notch ligand 1)
- Dusp26 (dual specificity phosphatase 26)
- Efcab7 (EF-hand calcium binding domain 7)
- Elk4 (ETS transcription factor ELK4)
- Esco1 (establishment of sister chromatid cohesion N-acetyltransferase 1)
- Etv6 (ets variant 6)
- Evc2 (EvC ciliary complex subunit 2)
- Fabp2 (fatty acid binding protein 2, intestinal)
- Fbxl19 (F-box and leucine-rich repeat protein 19)
- Fbxl3 (F-box and leucine-rich repeat protein 3)
- Fbxo11 (F-box protein 11)
- Fkbp9 (FK506 binding protein 9)
- Gc (vitamin D binding protein)
- Ggnbp2 (gametogenetin binding protein 2)
- Gna11 (guanine nucleotide binding protein, alpha 11)
- Gnb2 (guanine nucleotide binding protein (G protein), beta 2)
- Gse1 (genetic suppressor element 1, coiled-coil protein)
- Gzf1 (GDNF-inducible zinc finger protein 1)
- H2az1 (H2A.Z variant histone 1)
- Hycc1 (hyccin PI4KA lipid kinase complex subunit 1)
- Il2ra (interleukin 2 receptor, alpha chain)
- Jak1 (Janus kinase 1)
- Kcne3 (potassium voltage-gated channel, Isk-related subfamily, gene 3)
- Kdm4b (lysine (K)-specific demethylase 4B)
- Kif21b (kinesin family member 21B)
- Kiss1r (KISS1 receptor)
- Klf16 (Kruppel-like transcription factor 16)
- Lamb2 (laminin, beta 2)
- Lonrf2 (LON peptidase N-terminal domain and ring finger 2)
- Loxl1 (lysyl oxidase-like 1)
- Ltbp1 (latent transforming growth factor beta binding protein 1)
- Magel2 (MAGE family member L2)
- Man2b2 (mannosidase 2, alpha B2)
- Mir129-2 (microRNA 129-2)
- Mmaa (methylmalonic aciduria (cobalamin deficiency) type A)
- Mgat2 (mannoside acetylglucosaminyltransferase 2)
- Myl12a (myosin, light chain 12A, regulatory, non-sarcomeric)
- Myzap (myocardial zonula adherens protein)
- Nagk (N-acetylglucosamine kinase)
- Neu1 (neuraminidase 1)
- Nrxn1 (neurexin I)
- Oaz2 (ornithine decarboxylase antizyme 2)
- Parvb (parvin, beta)
- Pear1 (platelet endothelial aggregation receptor 1)
- Pes1 (pescadillo ribosomal biogenesis factor 1)
- Pex3 (peroxisomal biogenesis factor 3)
- Pkn2 (protein kinase N2)
- Plvap (plasmalemma vesicle associated protein)
- Ppie (peptidylprolyl isomerase E (cyclophilin E))
- Pkd1 (polycystin 1, transient receptor potential channel interacting)
- Psd3 (pleckstrin and Sec7 domain containing 3)
- Psmc2 (proteasome (prosome, macropain) 26S subunit, ATPase 2)
- Rab28 (RAB28, member RAS oncogene family)
- Rcc2 (regulator of chromosome condensation 2)
- Relb (Relb proto-oncogene, NFKB subunit)
- Rhpn1 (rhophilin, Rho GTPase binding protein 1)
- Rint1 (RAD50 interactor 1)
- Rnf10 (ring finger protein 10)
- Rnf180 (ring finger protein 180)
- Rrbp1 (ribosome binding protein 1)
- Scube3 (signal peptide, CUB domain, EGF-like 3)
- Sdc4 (syndecan 4)
- Sema3f (sema domain, immunoglobulin domain (Ig), short basic domain, secreted, (semaphorin) 3F)
- Sidt2 (SID1 transmembrane family, member 2)
- Sik1 (salt inducible kinase 1)
- Slc29a3 (solute carrier family 29 (nucleoside transporters), member 3)
- Slc38a10 (solute carrier family 38, member 10)
- Snip1 (Smad nuclear interacting protein 1)
- Snx8 (sorting nexin 8)
- Sptbn1 (spectrin beta, non-erythrocytic 1)
- Sun1 (Sad1 and UNC84 domain containing 1)
- Sytl3 (synaptotagmin-like 3)
- Tars3 (threonyl-tRNA synthetase 3)
- Tbc1d2b (TBC1 domain family, member 2B)
- Tctn3 (tectonic family member 3)
- Tex261 (testis expressed gene 261)
- Tff1 (trefoil factor 1)
- Timm8a1 (translocase of inner mitochondrial membrane 8A1)
- Tmem116 (transmembrane protein 116)
- Tmem161b (transmembrane protein 161B)
- Tns2 (tensin 2)
- Topors (topoisomerase I binding, arginine/serine-rich)
- Tram2 (translocating chain-associating membrane protein 2)
- Tspoap1 (TSPO associated protein 1)
- Ubr1 (ubiquitin protein ligase E3 component n-recognin 1)
- Ubxn1 (UBX domain protein 1)
- Vkorc1l1 (vitamin K epoxide reductase complex, subunit 1-like 1)
- Wbp1l (WW domain binding protein 1 like)
- Wdr45 (WD repeat domain 45)
- Wwox (WW domain-containing oxidoreductase)
- Ywhab (tyrosine 3-monooxygenase/tryptophan 5-monooxygenase activation protein, beta polypeptide)
- Zfand6 (zinc finger, AN1-type domain 6)
- Zmpste24 (zinc metallopeptidase, STE24)
- ZNF557
